Relations of Homo sapiens CRIP1 in curated interaction databases, through Pathway Commons

CRIP1 interacts with ACAT1 (BioGRID) [PMID 26344197]; ADSL (BioGRID) [PMID 26344197]; AK2 (BioGRID) [PMID 26344197]; ATF2 (BIND) [PMID 15546613]; ATOX1 (BioGRID) [PMID 26344197]; BBOX1 (BioGRID) [PMID 35775648]; CAPG (BioGRID) [PMID 26344197]; CBFB (BioGRID) [PMID 26344197]; CD81 (BioGRID) [PMID 23463506]; CFL1 (BioGRID) [PMID 26344197]; CFL2 (BioGRID) [PMID 26344197]; CKMT1A (BioGRID) [PMID 26344197]; CKMT1B (BioGRID) [PMID 26344197]; COTL1 (BioGRID) [PMID 26344197]; DAZAP1 (BioGRID) [PMID 26344197]; DBI (BioGRID) [PMID 26344197]; DSTN (BioGRID) [PMID 26344197]; E2F1 (BIND) [PMID 11799067, 15706352, 15731768]; E2F2 (BIND) [PMID 15706352]; E2F3 (BIND) [PMID 15706352]; E2F4 (BIND) [PMID 11799067, 15525513, 15706352, 15782160]; ELK4 (BIND) [PMID 9130707]; FH (BioGRID) [PMID 26344197]; FUBP1 (BioGRID) [PMID 26344197]; GOT1 (BioGRID) [PMID 26344197].
CRIP1 interacts with GPRASP1 (BioGRID/HPRD) [PMID 16169070]; HAP1 (IntAct/BioGRID/HPRD) [PMID 16169070]; HNRNPA1 (BioGRID) [PMID 26344197]; HNRNPA3 (BioGRID) [PMID 26344197]; JUN (BIND) [PMID 15546613]; LGALS1 (BioGRID) [PMID 26344197]; LGALS3 (BioGRID) [PMID 26344197]; MAPT (IntAct) [PMID 35063084]; MIF (BioGRID) [PMID 26344197]; MSI2 (BioGRID) [PMID 26344197]; MYCN (BioGRID) [PMID 35013218]; NME1 (BioGRID) [PMID 26344197]; PCBP1 (BioGRID) [PMID 26344197]; PCMT1 (BioGRID) [PMID 26344197]; PGK1 (BioGRID) [PMID 26344197]; PPIA (BioGRID) [PMID 26344197]; PPP2R5E (IntAct/BioGRID) [PMID 28514442, 33961781]; PRKD1 (IntAct/BioGRID) [PMID 31980649]; RBL2 (BIND) [PMID 15525513]; SH2D3C (IntAct/BioGRID) [PMID 31980649]; SH3GL3 (IntAct/BioGRID/HPRD) [PMID 16169070]; SMYD3 (BIND) [PMID 15235609]; SNX3 (BioGRID) [PMID 26344197]; SOD1 (BioGRID) [PMID 26344197]; SRF (BIND) [PMID 15610731].
CRIP1 interacts with STUB1 (BioGRID) [PMID 35775648]; TAGLN2 (BioGRID) [PMID 26344197]; TK1 (IntAct/BioGRID) [PMID 28514442, 33961781]; TPI1 (BioGRID) [PMID 26344197]; UFC1 (BioGRID) [PMID 26344197]; UFM1 (BioGRID) [PMID 26344197]; VOPP1 (IntAct) [PMID 16169070]; YKT6 (BioGRID) [PMID 26344197]; ZRANB1 (BioGRID) [PMID 35944360].